# alcohol dependence

Organism: Homo sapiens
Source: GenCC gene-disease validity submissions

Genes (1):
- ADH1B (alcohol dehydrogenase 1B (class I), beta polypeptide): limited (autosomal dominant, PanelApp Australia)

Identifier: MONDO:0007079
